Recurrent Aspiration Pneumonia
Homo sapiens, Harmonizome dataset DisGeNET Gene-Disease Associations

Increased susceptibility to aspiration pneumonia, defined as pneumonia due to breathing in foreign material, as manifested by a medical history of repeated episodes of aspiration pneumonia. (Human Phenotype Ontology, HP_0002100)

Link: https://www.disgenet.org/browser/0/1/0/C0747651
Set type: disease
Association: gene-disease associations curated from genetic association studies
Measurement: genetic association by data aggregation from genome-wide association and other genetic association studies

Genes (11):
- CSPP1 (centrosome and spindle pole associated protein 1)
- EPM2A (EPM2A glucan phosphatase, laforin)
- GBA1 (glucosylceramidase beta 1)
- KDM6A (lysine demethylase 6A)
- KIAA0586 (KIAA0586)
- KMT2D (lysine methyltransferase 2D)
- NFIX (nuclear factor I X)
- NHLRC1 (NHL repeat containing E3 ubiquitin protein ligase 1)
- PIGN (phosphatidylinositol glycan anchor biosynthesis class N)
- SLC25A24 (solute carrier family 25 member 24)
- SP110 (SP110 nuclear body protein)
